regulation of trophoblast cell migration
Macaca mulatta, Gene Ontology annotations

Any process that modulates the frequency, rate or extent of trophoblast cell migration.

Identifier: GO:1901163
Parent terms: is a regulation of cell migration
Regulates: regulates trophoblast cell migration
Child terms with annotated genes: negative regulation of trophoblast cell migration (6); positive regulation of trophoblast cell migration (6)
Aspect: biological process
Evidence codes: IEA electronic annotation

Genes annotated directly (1):
- YTHDF3 (YTH N6-methyladenosine RNA binding protein F3): involved in, IEA

Further genes annotated to more specific terms (12):
- ACVR1B (activin A receptor type 1B)
- ACVR1C (activin A receptor type 1C)
- AGO2 (argonaute RISC catalytic component 2)
- ARHGDIB (Rho GDP dissociation inhibitor beta)
- C1QBP (complement C1q binding protein)
- CALR (calreticulin)
- GJA1 (gap junction protein alpha 1)
- NODAL (nodal growth differentiation factor)
- SMURF2 (SMAD specific E3 ubiquitin protein ligase 2)
- SYDE1 (synapse defective Rho GTPase homolog 1)
- TIMP1 (TIMP metallopeptidase inhibitor 1)
- VEGFA (vascular endothelial growth factor A)
